Organism: Homo sapiens
Source: Probes & Drugs

Targets (4):
- BRD2 (bromodomain containing 2): inhibitor
- BRD3 (bromodomain containing 3): inhibitor
- BRD4 (bromodomain containing 4): inhibitor
- BRDT (bromodomain testis associated): inhibitor

Compound: MT1
